Organism: Mus musculus
Source: miEAA, miRTarBase mature

microRNAs (3):
mmu-miR-290a-5p, mmu-miR-292a-5p, mmu-miR-574-3p

microRNA set: Marveld3
